# cough variant asthma

Organism: Homo sapiens
Source: Rat Genome Database disease ontology annotations
Evidence codes: ISO sequence orthology

A chronic asthma that is characterized by chronic nonproductive cough without shortness of breath.

Genes annotated directly (3):
- TRPA1 (transient receptor potential cation channel subfamily A member 1): treatment, ISO PMID:32890712
- TRPV5 (transient receptor potential cation channel subfamily V member 5): treatment, ISO PMID:32890712
- TRPV1 (transient receptor potential cation channel subfamily V member 1): treatment, ISO PMID:32890712

Identifier: DOID:12323
Parent terms: is a chronic asthma
